Disease: Charcot-Marie-Tooth disease type 2B1
Species: Rattus norvegicus
Database: Rat Genome Database disease ontology annotations
Description: A Charcot-Marie-Tooth disease type 2 that has material basis in homozygous mutation in the lamin A/C gene (LMNA) on chromosome 1q22.
Identifier: DOID:0110156
Synonyms: autosomal recessive axonal CMT4C1; autosomal recessive Charcot-Marie-Tooth disease type 2B1; Charcot-Marie-Tooth disease, axonal, autosomal recessive, B1; CHARCOT-MARIE-TOOTH DISEASE, AXONAL, AUTOSOMAL RECESSIVE, TYPE 2B1; Charcot-Marie-Tooth disease, axonal, Type 2B1; Charcot-Marie-Tooth disease, neuronal, Type 2B1
Parent terms: is a Charcot-Marie-Tooth disease type 2; is a autosomal recessive disease; is a Laminopathies
Evidence codes: ISO sequence orthology; ISS sequence or structural similarity

Genes annotated directly (1):
- Lmna (lamin A/C): ISO from CTD; ISO from OMIM; ISO from ClinVar PMID:10080180; 2 more
